Phenotype: resistance to chemicals: decreased (CCCP)
Species: Candida albicans SC5314
Database: Candida Genome Database phenotype annotations
Parent terms: is a resistance to chemicals: decreased

Genes whose perturbation gives this phenotype (1):
- PUF3 (mRNA-binding protein): null, homozygous diploid, classical genetics PMID:26474309
